Organism: Homo sapiens
Source: GTRD 20.06 (part 5 of 11)
Method: at least one ChIP-seq meta-cluster of the factor in the promoter, -1000 to +100 bp from the transcription start site

Bound genes, continued:
ENSG00000259053, ENSG00000259054, ENSG00000259059, ENSG00000259060, ENSG00000259066, ENSG00000259079, ENSG00000259088, ENSG00000259094, ENSG00000259098, ENSG00000259099, ENSG00000259115, ENSG00000259132, ENSG00000259137, ENSG00000259155, ENSG00000259160, ENSG00000259164, ENSG00000259171, ENSG00000259195, ENSG00000259205, ENSG00000259215, ENSG00000259217, ENSG00000259232, ENSG00000259235, ENSG00000259239, ENSG00000259242,
ENSG00000259251, ENSG00000259257, ENSG00000259269, ENSG00000259275, ENSG00000259279, ENSG00000259285, ENSG00000259300, ENSG00000259319, ENSG00000259341, ENSG00000259347, ENSG00000259348, ENSG00000259349, ENSG00000259353, ENSG00000259354, ENSG00000259357, ENSG00000259358, ENSG00000259363, ENSG00000259367, ENSG00000259370, ENSG00000259371, ENSG00000259372, ENSG00000259374, ENSG00000259404, ENSG00000259409, ENSG00000259416,
ENSG00000259418, ENSG00000259424, ENSG00000259433, ENSG00000259441, ENSG00000259450, ENSG00000259452, ENSG00000259457, ENSG00000259461, ENSG00000259464, ENSG00000259467, ENSG00000259474, ENSG00000259475, ENSG00000259489, ENSG00000259496, ENSG00000259515, ENSG00000259522, ENSG00000259529, ENSG00000259532, ENSG00000259533, ENSG00000259545, ENSG00000259555, ENSG00000259557, ENSG00000259558, ENSG00000259560, ENSG00000259564,
ENSG00000259570, ENSG00000259577, ENSG00000259580, ENSG00000259581, ENSG00000259585, ENSG00000259595, ENSG00000259603, ENSG00000259609, ENSG00000259641, ENSG00000259642, ENSG00000259650, ENSG00000259652, ENSG00000259655, ENSG00000259657, ENSG00000259675, ENSG00000259685, ENSG00000259687, ENSG00000259692, ENSG00000259699, ENSG00000259700, ENSG00000259712, ENSG00000259717, ENSG00000259720, ENSG00000259725, ENSG00000259738,
ENSG00000259747, ENSG00000259753, ENSG00000259755, ENSG00000259784, ENSG00000259786, ENSG00000259788, ENSG00000259799, ENSG00000259821, ENSG00000259826, ENSG00000259827, ENSG00000259838, ENSG00000259843, ENSG00000259856, ENSG00000259863, ENSG00000259867, ENSG00000259899, ENSG00000259905, ENSG00000259910, ENSG00000259917, ENSG00000259923, ENSG00000259943, ENSG00000259971, ENSG00000259983, ENSG00000259984, ENSG00000259996,
ENSG00000260000, ENSG00000260005, ENSG00000260007, ENSG00000260018, ENSG00000260031, ENSG00000260036, ENSG00000260081, ENSG00000260093, ENSG00000260101, ENSG00000260131, ENSG00000260148, ENSG00000260152, ENSG00000260156, ENSG00000260157, ENSG00000260159, ENSG00000260170, ENSG00000260173, ENSG00000260213, ENSG00000260219, ENSG00000260233, ENSG00000260239, ENSG00000260240, ENSG00000260247, ENSG00000260249, ENSG00000260274,
ENSG00000260281, ENSG00000260282, ENSG00000260285, ENSG00000260338, ENSG00000260342, ENSG00000260347, ENSG00000260350, ENSG00000260352, ENSG00000260357, ENSG00000260375, ENSG00000260403, ENSG00000260411, ENSG00000260413, ENSG00000260430, ENSG00000260441, ENSG00000260443, ENSG00000260450, ENSG00000260455, ENSG00000260469, ENSG00000260475, ENSG00000260493, ENSG00000260497, ENSG00000260498, ENSG00000260519, ENSG00000260526,
ENSG00000260537, ENSG00000260549, ENSG00000260565, ENSG00000260572, ENSG00000260576, ENSG00000260608, ENSG00000260622, ENSG00000260641, ENSG00000260650, ENSG00000260657, ENSG00000260664, ENSG00000260668, ENSG00000260669, ENSG00000260674, ENSG00000260685, ENSG00000260688, ENSG00000260702, ENSG00000260714, ENSG00000260729, ENSG00000260735, ENSG00000260742, ENSG00000260747, ENSG00000260774, ENSG00000260778, ENSG00000260803,
ENSG00000260806, ENSG00000260812, ENSG00000260837, ENSG00000260851, ENSG00000260861, ENSG00000260865, ENSG00000260870, ENSG00000260874, ENSG00000260889, ENSG00000260892, ENSG00000260899, ENSG00000260910, ENSG00000260924, ENSG00000260927, ENSG00000260932, ENSG00000260944, ENSG00000260992, ENSG00000261002, ENSG00000261007, ENSG00000261017, ENSG00000261029, ENSG00000261045, ENSG00000261054, ENSG00000261067, ENSG00000261071,
ENSG00000261072, ENSG00000261080, ENSG00000261094, ENSG00000261145, ENSG00000261147, ENSG00000261151, ENSG00000261197, ENSG00000261202, ENSG00000261215, ENSG00000261220, ENSG00000261226, ENSG00000261227, ENSG00000261234, ENSG00000261235, ENSG00000261239, ENSG00000261242, ENSG00000261245, ENSG00000261265, ENSG00000261268, ENSG00000261295, ENSG00000261299, ENSG00000261303, ENSG00000261313, ENSG00000261317, ENSG00000261332,
ENSG00000261348, ENSG00000261349, ENSG00000261353, ENSG00000261420, ENSG00000261423, ENSG00000261427, ENSG00000261429, ENSG00000261431, ENSG00000261437, ENSG00000261439, ENSG00000261458, ENSG00000261459, ENSG00000261485, ENSG00000261514, ENSG00000261549, ENSG00000261553, ENSG00000261559, ENSG00000261575, ENSG00000261582, ENSG00000261588, ENSG00000261595, ENSG00000261606, ENSG00000261614, ENSG00000261620, ENSG00000261635,
ENSG00000261691, ENSG00000261717, ENSG00000261759, ENSG00000261793, ENSG00000261800, ENSG00000261804, ENSG00000261832, ENSG00000261863, ENSG00000261884, ENSG00000261886, ENSG00000261915, ENSG00000262001, ENSG00000262031, ENSG00000262097, ENSG00000262099, ENSG00000262141, ENSG00000262147, ENSG00000262222, ENSG00000262271, ENSG00000262302, ENSG00000262304, ENSG00000262322, ENSG00000262333, ENSG00000262402, ENSG00000262408,
ENSG00000262434, ENSG00000262445, ENSG00000262470, ENSG00000262481, ENSG00000262560, ENSG00000262583, ENSG00000262587, ENSG00000262633, ENSG00000262660, ENSG00000262670, ENSG00000262691, ENSG00000262692, ENSG00000262703, ENSG00000262708, ENSG00000262759, ENSG00000262777, ENSG00000262818, ENSG00000262831, ENSG00000262855, ENSG00000262879, ENSG00000262880, ENSG00000262903, ENSG00000262920, ENSG00000262953, ENSG00000262962,
ENSG00000263013, ENSG00000263017, ENSG00000263020, ENSG00000263063, ENSG00000263096, ENSG00000263125, ENSG00000263126, ENSG00000263146, ENSG00000263212, ENSG00000263219, ENSG00000263293, ENSG00000263343, ENSG00000263345, ENSG00000263370, ENSG00000263453, ENSG00000263503, ENSG00000263535, ENSG00000263551, ENSG00000263606, ENSG00000263620, ENSG00000263627, ENSG00000263682, ENSG00000263709, ENSG00000263748, ENSG00000263788,
ENSG00000263809, ENSG00000263873, ENSG00000263884, ENSG00000263917, ENSG00000263958, ENSG00000263963, ENSG00000264000, ENSG00000264031, ENSG00000264057, ENSG00000264066, ENSG00000264070, ENSG00000264116, ENSG00000264148, ENSG00000264150, ENSG00000264187, ENSG00000264289, ENSG00000264296, ENSG00000264300, ENSG00000264340, ENSG00000264345, ENSG00000264431, ENSG00000264443, ENSG00000264458, ENSG00000264527, ENSG00000264538,
ENSG00000264545, ENSG00000264574, ENSG00000264575, ENSG00000264589, ENSG00000264630, ENSG00000264662, ENSG00000264668, ENSG00000264714, ENSG00000264813, ENSG00000264845, ENSG00000264914, ENSG00000264920, ENSG00000264958, ENSG00000265008, ENSG00000265015, ENSG00000265028, ENSG00000265061, ENSG00000265099, ENSG00000265136, ENSG00000265168, ENSG00000265179, ENSG00000265257, ENSG00000265342, ENSG00000265408, ENSG00000265451,
ENSG00000265460, ENSG00000265469, ENSG00000265574, ENSG00000265614, ENSG00000265690, ENSG00000265794, ENSG00000265798, ENSG00000265799, ENSG00000265815, ENSG00000265818, ENSG00000265888, ENSG00000265907, ENSG00000265934, ENSG00000265982, ENSG00000266013, ENSG00000266036, ENSG00000266050, ENSG00000266101, ENSG00000266120, ENSG00000266149, ENSG00000266155, ENSG00000266202, ENSG00000266208, ENSG00000266236, ENSG00000266283,
ENSG00000266296, ENSG00000266302, ENSG00000266304, ENSG00000266373, ENSG00000266441, ENSG00000266445, ENSG00000266527, ENSG00000266535, ENSG00000266561, ENSG00000266604, ENSG00000266648, ENSG00000266718, ENSG00000266802, ENSG00000266824, ENSG00000266844, ENSG00000266865, ENSG00000266899, ENSG00000266904, ENSG00000266910, ENSG00000266913, ENSG00000266929, ENSG00000266933, ENSG00000266950, ENSG00000266953, ENSG00000266955,
ENSG00000266959, ENSG00000266960, ENSG00000266969, ENSG00000266973, ENSG00000266978, ENSG00000266981, ENSG00000266989, ENSG00000266994, ENSG00000266997, ENSG00000267001, ENSG00000267002, ENSG00000267036, ENSG00000267046, ENSG00000267048, ENSG00000267059, ENSG00000267063, ENSG00000267082, ENSG00000267088, ENSG00000267110, ENSG00000267113, ENSG00000267120, ENSG00000267121, ENSG00000267125, ENSG00000267129, ENSG00000267140,
ENSG00000267142, ENSG00000267147, ENSG00000267153, ENSG00000267166, ENSG00000267168, ENSG00000267173, ENSG00000267174, ENSG00000267178, ENSG00000267184, ENSG00000267188, ENSG00000267228, ENSG00000267261, ENSG00000267268, ENSG00000267269, ENSG00000267278, ENSG00000267280, ENSG00000267282, ENSG00000267287, ENSG00000267299, ENSG00000267303, ENSG00000267312, ENSG00000267314, ENSG00000267317, ENSG00000267318, ENSG00000267321,
ENSG00000267322, ENSG00000267325, ENSG00000267334, ENSG00000267336, ENSG00000267340, ENSG00000267348, ENSG00000267352, ENSG00000267370, ENSG00000267375, ENSG00000267376, ENSG00000267383, ENSG00000267385, ENSG00000267395, ENSG00000267409, ENSG00000267415, ENSG00000267416, ENSG00000267417, ENSG00000267426, ENSG00000267432, ENSG00000267436, ENSG00000267441, ENSG00000267446, ENSG00000267452, ENSG00000267456, ENSG00000267463,
ENSG00000267472, ENSG00000267475, ENSG00000267477, ENSG00000267480, ENSG00000267484, ENSG00000267497, ENSG00000267500, ENSG00000267506, ENSG00000267512, ENSG00000267519, ENSG00000267530, ENSG00000267552, ENSG00000267570, ENSG00000267581, ENSG00000267582, ENSG00000267591, ENSG00000267592, ENSG00000267594, ENSG00000267598, ENSG00000267604, ENSG00000267618, ENSG00000267623, ENSG00000267624, ENSG00000267629, ENSG00000267634,
ENSG00000267642, ENSG00000267648, ENSG00000267653, ENSG00000267654, ENSG00000267662, ENSG00000267676, ENSG00000267681, ENSG00000267689, ENSG00000267692, ENSG00000267699, ENSG00000267706, ENSG00000267708, ENSG00000267714, ENSG00000267733, ENSG00000267737, ENSG00000267740, ENSG00000267748, ENSG00000267750, ENSG00000267751, ENSG00000267764, ENSG00000267768, ENSG00000267771, ENSG00000267778, ENSG00000267779, ENSG00000267794,
ENSG00000267799, ENSG00000267800, ENSG00000267827, ENSG00000267852, ENSG00000267858, ENSG00000267905, ENSG00000267952, ENSG00000267980, ENSG00000267986, ENSG00000268015, ENSG00000268049, ENSG00000268061, ENSG00000268100, ENSG00000268107, ENSG00000268133, ENSG00000268140, ENSG00000268157, ENSG00000268163, ENSG00000268173, ENSG00000268186, ENSG00000268193, ENSG00000268230, ENSG00000268266, ENSG00000268279, ENSG00000268361,
ENSG00000268364, ENSG00000268407, ENSG00000268434, ENSG00000268510, ENSG00000268575, ENSG00000268581, ENSG00000268614, ENSG00000268643, ENSG00000268660, ENSG00000268669, ENSG00000268723, ENSG00000268744, ENSG00000268750, ENSG00000268751, ENSG00000268784, ENSG00000268790, ENSG00000268797, ENSG00000268823, ENSG00000268858, ENSG00000268869, ENSG00000268870, ENSG00000268879, ENSG00000268889, ENSG00000268892, ENSG00000269009,
ENSG00000269014, ENSG00000269019, ENSG00000269021, ENSG00000269026, ENSG00000269032, ENSG00000269035, ENSG00000269037, ENSG00000269038, ENSG00000269054, ENSG00000269118, ENSG00000269139, ENSG00000269145, ENSG00000269151, ENSG00000269153, ENSG00000269181, ENSG00000269303, ENSG00000269304, ENSG00000269307, ENSG00000269352, ENSG00000269373, ENSG00000269388, ENSG00000269403, ENSG00000269469, ENSG00000269471, ENSG00000269473,
ENSG00000269483, ENSG00000269495, ENSG00000269514, ENSG00000269516, ENSG00000269533, ENSG00000269546, ENSG00000269547, ENSG00000269590, ENSG00000269737, ENSG00000269741, ENSG00000269848, ENSG00000269859, ENSG00000269896, ENSG00000269921, ENSG00000269945, ENSG00000269961, ENSG00000269981, ENSG00000270008, ENSG00000270024, ENSG00000270069, ENSG00000270110, ENSG00000270111, ENSG00000270136, ENSG00000270149, ENSG00000270177,
ENSG00000270218, ENSG00000270228, ENSG00000270244, ENSG00000270252, ENSG00000270257, ENSG00000270259, ENSG00000270269, ENSG00000270281, ENSG00000270299, ENSG00000270301, ENSG00000270313, ENSG00000270324, ENSG00000270330, ENSG00000270335, ENSG00000270344, ENSG00000270405, ENSG00000270412, ENSG00000270419, ENSG00000270435, ENSG00000270441, ENSG00000270443, ENSG00000270488, ENSG00000270495, ENSG00000270499, ENSG00000270503,
ENSG00000270504, ENSG00000270513, ENSG00000270532, ENSG00000270549, ENSG00000270555, ENSG00000270562, ENSG00000270576, ENSG00000270587, ENSG00000270593, ENSG00000270598, ENSG00000270604, ENSG00000270605, ENSG00000270607, ENSG00000270610, ENSG00000270612, ENSG00000270614, ENSG00000270620, ENSG00000270623, ENSG00000270666, ENSG00000270673, ENSG00000270681, ENSG00000270682, ENSG00000270689, ENSG00000270699, ENSG00000270705,
ENSG00000270726, ENSG00000270739, ENSG00000270753, ENSG00000270761, ENSG00000270764, ENSG00000270775, ENSG00000270780, ENSG00000270781, ENSG00000270799, ENSG00000270804, ENSG00000270808, ENSG00000270814, ENSG00000270815, ENSG00000270839, ENSG00000270849, ENSG00000270858, ENSG00000270870, ENSG00000270876, ENSG00000270889, ENSG00000270896, ENSG00000270919, ENSG00000270927, ENSG00000270954, ENSG00000270969, ENSG00000270975,
ENSG00000270980, ENSG00000270982, ENSG00000270987, ENSG00000270993, ENSG00000271022, ENSG00000271040, ENSG00000271063, ENSG00000271071, ENSG00000271086, ENSG00000271088, ENSG00000271099, ENSG00000271100, ENSG00000271105, ENSG00000271109, ENSG00000271119, ENSG00000271128, ENSG00000271129, ENSG00000271136, ENSG00000271163, ENSG00000271180, ENSG00000271200, ENSG00000271216, ENSG00000271222, ENSG00000271232, ENSG00000271264,
ENSG00000271315, ENSG00000271335, ENSG00000271340, ENSG00000271361, ENSG00000271369, ENSG00000271380, ENSG00000271395, ENSG00000271397, ENSG00000271412, ENSG00000271414, ENSG00000271423, ENSG00000271428, ENSG00000271430, ENSG00000271443, ENSG00000271464, ENSG00000271474, ENSG00000271484, ENSG00000271490, ENSG00000271495, ENSG00000271511, ENSG00000271536, ENSG00000271547, ENSG00000271576, ENSG00000271578, ENSG00000271581,
ENSG00000271600, ENSG00000271606, ENSG00000271611, ENSG00000271631, ENSG00000271664, ENSG00000271680, ENSG00000271698, ENSG00000271707, ENSG00000271711, ENSG00000271714, ENSG00000271727, ENSG00000271741, ENSG00000271784, ENSG00000271793, ENSG00000271810, ENSG00000271849, ENSG00000271853, ENSG00000271855, ENSG00000271857, ENSG00000271880, ENSG00000271888, ENSG00000271938, ENSG00000271949, ENSG00000271959, ENSG00000271980,
ENSG00000271991, ENSG00000272002, ENSG00000272006, ENSG00000272057, ENSG00000272078, ENSG00000272081, ENSG00000272086, ENSG00000272104, ENSG00000272135, ENSG00000272139, ENSG00000272146, ENSG00000272154, ENSG00000272162, ENSG00000272172, ENSG00000272192, ENSG00000272195, ENSG00000272269, ENSG00000272273, ENSG00000272277, ENSG00000272281, ENSG00000272282, ENSG00000272297, ENSG00000272346, ENSG00000272384, ENSG00000272410,
ENSG00000272431, ENSG00000272438, ENSG00000272459, ENSG00000272502, ENSG00000272523, ENSG00000272524, ENSG00000272525, ENSG00000272556, ENSG00000272562, ENSG00000272617, ENSG00000272645, ENSG00000272647, ENSG00000272657, ENSG00000272662, ENSG00000272663, ENSG00000272677, ENSG00000272679, ENSG00000272693, ENSG00000272694, ENSG00000272710, ENSG00000272721, ENSG00000272734, ENSG00000272741, ENSG00000272752, ENSG00000272762,
ENSG00000272772, ENSG00000272822, ENSG00000272834, ENSG00000272853, ENSG00000272865, ENSG00000272869, ENSG00000272884, ENSG00000272888, ENSG00000272894, ENSG00000272896, ENSG00000272897, ENSG00000272916, ENSG00000272921, ENSG00000272931, ENSG00000272933, ENSG00000272967, ENSG00000272969, ENSG00000272980, ENSG00000272989, ENSG00000272994, ENSG00000273004, ENSG00000273009, ENSG00000273015, ENSG00000273018, ENSG00000273025,
ENSG00000273047, ENSG00000273049, ENSG00000273062, ENSG00000273066, ENSG00000273084, ENSG00000273088, ENSG00000273106, ENSG00000273112, ENSG00000273129, ENSG00000273137, ENSG00000273151, ENSG00000273154, ENSG00000273155, ENSG00000273167, ENSG00000273179, ENSG00000273184, ENSG00000273189, ENSG00000273217, ENSG00000273249, ENSG00000273252, ENSG00000273269, ENSG00000273270, ENSG00000273272, ENSG00000273291, ENSG00000273299,
ENSG00000273331, ENSG00000273341, ENSG00000273345, ENSG00000273373, ENSG00000273432, ENSG00000273433, ENSG00000273472, ENSG00000273485, ENSG00000273512, ENSG00000273537, ENSG00000273541, ENSG00000273596, ENSG00000273618, ENSG00000273623, ENSG00000273628, ENSG00000273674, ENSG00000273677, ENSG00000273701, ENSG00000273720, ENSG00000273721, ENSG00000273732, ENSG00000273750, ENSG00000273784, ENSG00000273796, ENSG00000273800,
ENSG00000273804, ENSG00000273812, ENSG00000273860, ENSG00000273908, ENSG00000273933, ENSG00000273948, ENSG00000273961, ENSG00000273988, ENSG00000273997, ENSG00000274051, ENSG00000274086, ENSG00000274173, ENSG00000274225, ENSG00000274256, ENSG00000274259, ENSG00000274269, ENSG00000274272, ENSG00000274293, ENSG00000274310, ENSG00000274317, ENSG00000274322, ENSG00000274344, ENSG00000274346, ENSG00000274378, ENSG00000274397,
ENSG00000274430, ENSG00000274468, ENSG00000274500, ENSG00000274541, ENSG00000274547, ENSG00000274551, ENSG00000274562, ENSG00000274594, ENSG00000274605, ENSG00000274664, ENSG00000274691, ENSG00000274693, ENSG00000274717, ENSG00000274740, ENSG00000274748, ENSG00000274760, ENSG00000274798, ENSG00000274817, ENSG00000274827, ENSG00000274836, ENSG00000274874, ENSG00000274884, ENSG00000274915, ENSG00000274934, ENSG00000274977,
ENSG00000275015, ENSG00000275038, ENSG00000275069, ENSG00000275110, ENSG00000275121, ENSG00000275134, ENSG00000275157, ENSG00000275198, ENSG00000275201, ENSG00000275206, ENSG00000275210, ENSG00000275227, ENSG00000275234, ENSG00000275294, ENSG00000275348, ENSG00000275372, ENSG00000275395, ENSG00000275400, ENSG00000275406, ENSG00000275437, ENSG00000275461, ENSG00000275468, ENSG00000275502, ENSG00000275527, ENSG00000275540,
ENSG00000275559, ENSG00000275585, ENSG00000275630, ENSG00000275634, ENSG00000275645, ENSG00000275646, ENSG00000275674, ENSG00000275689, ENSG00000275733, ENSG00000275784, ENSG00000275871, ENSG00000275915, ENSG00000275942, ENSG00000275945, ENSG00000275948, ENSG00000276048, ENSG00000276067, ENSG00000276087, ENSG00000276089, ENSG00000276100, ENSG00000276105, ENSG00000276116, ENSG00000276141, ENSG00000276150, ENSG00000276185,
ENSG00000276210, ENSG00000276229, ENSG00000276309, ENSG00000276362, ENSG00000276386, ENSG00000276397, ENSG00000276413, ENSG00000276426, ENSG00000276427, ENSG00000276494, ENSG00000276496, ENSG00000276528, ENSG00000276530, ENSG00000276570, ENSG00000276609, ENSG00000276670, ENSG00000276675, ENSG00000276685, ENSG00000276722, ENSG00000276755, ENSG00000276771, ENSG00000276784, ENSG00000276805, ENSG00000276822, ENSG00000276859,
ENSG00000276868, ENSG00000276873, ENSG00000276919, ENSG00000276958, ENSG00000276991, ENSG00000277013, ENSG00000277035, ENSG00000277041, ENSG00000277099, ENSG00000277108, ENSG00000277112, ENSG00000277119, ENSG00000277129, ENSG00000277142, ENSG00000277171, ENSG00000277188, ENSG00000277269, ENSG00000277311, ENSG00000277319, ENSG00000277320, ENSG00000277357, ENSG00000277427, ENSG00000277444, ENSG00000277460, ENSG00000277465,
ENSG00000277466, ENSG00000277479, ENSG00000277492, ENSG00000277500, ENSG00000277502, ENSG00000277511, ENSG00000277524, ENSG00000277541, ENSG00000277553, ENSG00000277563, ENSG00000277572, ENSG00000277598, ENSG00000277599, ENSG00000277602, ENSG00000277653, ENSG00000277708, ENSG00000277718, ENSG00000277746, ENSG00000277752, ENSG00000277757, ENSG00000277766, ENSG00000277782, ENSG00000277809, ENSG00000277826, ENSG00000277830,
ENSG00000277867, ENSG00000277878, ENSG00000277922, ENSG00000277941, ENSG00000277966, ENSG00000277967, ENSG00000277971, ENSG00000277977, ENSG00000277981, ENSG00000277994, ENSG00000278004, ENSG00000278013, ENSG00000278020, ENSG00000278041, ENSG00000278045, ENSG00000278050, ENSG00000278055, ENSG00000278106, ENSG00000278144, ENSG00000278151, ENSG00000278180, ENSG00000278200, ENSG00000278215, ENSG00000278217, ENSG00000278218,
ENSG00000278236, ENSG00000278237, ENSG00000278275, ENSG00000278319, ENSG00000278330, ENSG00000278334, ENSG00000278342, ENSG00000278388, ENSG00000278400, ENSG00000278404, ENSG00000278448, ENSG00000278513, ENSG00000278531, ENSG00000278582, ENSG00000278592, ENSG00000278621, ENSG00000278638, ENSG00000278643, ENSG00000278678, ENSG00000278708, ENSG00000278791, ENSG00000278822, ENSG00000278842, ENSG00000278852, ENSG00000278860,
ENSG00000278863, ENSG00000278866, ENSG00000278880, ENSG00000278881, ENSG00000278883, ENSG00000278891, ENSG00000278909, ENSG00000278911, ENSG00000278913, ENSG00000278922, ENSG00000278924, ENSG00000278926, ENSG00000278934, ENSG00000278945, ENSG00000278948, ENSG00000278949, ENSG00000278952, ENSG00000278953, ENSG00000278957, ENSG00000278962, ENSG00000278964, ENSG00000278966, ENSG00000278967, ENSG00000278971, ENSG00000278972,
ENSG00000278973, ENSG00000278977, ENSG00000278982, ENSG00000278986, ENSG00000278987, ENSG00000278995, ENSG00000278997, ENSG00000278999, ENSG00000279021, ENSG00000279023, ENSG00000279029, ENSG00000279031, ENSG00000279032, ENSG00000279040, ENSG00000279048, ENSG00000279063, ENSG00000279065, ENSG00000279071, ENSG00000279073, ENSG00000279074, ENSG00000279076, ENSG00000279077, ENSG00000279082, ENSG00000279084, ENSG00000279086,
ENSG00000279106, ENSG00000279107, ENSG00000279117, ENSG00000279121, ENSG00000279122, ENSG00000279129, ENSG00000279130, ENSG00000279136, ENSG00000279140, ENSG00000279143, ENSG00000279149, ENSG00000279153, ENSG00000279157, ENSG00000279160, ENSG00000279161, ENSG00000279162, ENSG00000279163, ENSG00000279164, ENSG00000279171, ENSG00000279174, ENSG00000279179, ENSG00000279196, ENSG00000279198, ENSG00000279204, ENSG00000279212,
ENSG00000279218, ENSG00000279219, ENSG00000279220, ENSG00000279221, ENSG00000279222, ENSG00000279227, ENSG00000279229, ENSG00000279235, ENSG00000279237, ENSG00000279239, ENSG00000279243, ENSG00000279244, ENSG00000279250, ENSG00000279253, ENSG00000279255, ENSG00000279257, ENSG00000279259, ENSG00000279262, ENSG00000279269, ENSG00000279271, ENSG00000279281, ENSG00000279283, ENSG00000279284, ENSG00000279294, ENSG00000279296,
ENSG00000279302, ENSG00000279304, ENSG00000279306, ENSG00000279320, ENSG00000279322, ENSG00000279326, ENSG00000279329, ENSG00000279332, ENSG00000279339, ENSG00000279340, ENSG00000279348, ENSG00000279362, ENSG00000279363, ENSG00000279366, ENSG00000279369, ENSG00000279372, ENSG00000279376, ENSG00000279377, ENSG00000279378, ENSG00000279382, ENSG00000279384, ENSG00000279392, ENSG00000279393, ENSG00000279397, ENSG00000279404,
ENSG00000279407, ENSG00000279409, ENSG00000279420, ENSG00000279422, ENSG00000279425, ENSG00000279428, ENSG00000279430, ENSG00000279431, ENSG00000279433, ENSG00000279437, ENSG00000279441, ENSG00000279444, ENSG00000279446, ENSG00000279448, ENSG00000279450, ENSG00000279458, ENSG00000279460, ENSG00000279472, ENSG00000279473, ENSG00000279480, ENSG00000279482, ENSG00000279484, ENSG00000279485, ENSG00000279488, ENSG00000279489,
ENSG00000279491, ENSG00000279504, ENSG00000279509, ENSG00000279513, ENSG00000279515, ENSG00000279524, ENSG00000279526, ENSG00000279532, ENSG00000279539, ENSG00000279543, ENSG00000279549, ENSG00000279555, ENSG00000279572, ENSG00000279583, ENSG00000279584, ENSG00000279590, ENSG00000279594, ENSG00000279599, ENSG00000279601, ENSG00000279602, ENSG00000279604, ENSG00000279605, ENSG00000279609, ENSG00000279610, ENSG00000279611,
ENSG00000279613, ENSG00000279617, ENSG00000279619, ENSG00000279629, ENSG00000279630, ENSG00000279631, ENSG00000279635, ENSG00000279637, ENSG00000279641, ENSG00000279650, ENSG00000279656, ENSG00000279660, ENSG00000279665, ENSG00000279672, ENSG00000279674, ENSG00000279683, ENSG00000279689, ENSG00000279690, ENSG00000279691, ENSG00000279693, ENSG00000279699, ENSG00000279701, ENSG00000279703, ENSG00000279704, ENSG00000279713,
ENSG00000279716, ENSG00000279724, ENSG00000279725, ENSG00000279742, ENSG00000279744, ENSG00000279748, ENSG00000279752, ENSG00000279766, ENSG00000279767, ENSG00000279774, ENSG00000279781, ENSG00000279785, ENSG00000279799, ENSG00000279803, ENSG00000279805, ENSG00000279806, ENSG00000279813, ENSG00000279815, ENSG00000279818, ENSG00000279827, ENSG00000279829, ENSG00000279835, ENSG00000279840, ENSG00000279845, ENSG00000279850,
ENSG00000279852, ENSG00000279863, ENSG00000279865, ENSG00000279877, ENSG00000279879, ENSG00000279883, ENSG00000279884, ENSG00000279886, ENSG00000279894, ENSG00000279901, ENSG00000279905, ENSG00000279908, ENSG00000279925, ENSG00000279930, ENSG00000279931, ENSG00000279935, ENSG00000279936, ENSG00000279937, ENSG00000279939, ENSG00000279940, ENSG00000279946, ENSG00000279957, ENSG00000279965, ENSG00000279981, ENSG00000279982,
ENSG00000279986, ENSG00000279991, ENSG00000279992, ENSG00000279993, ENSG00000279995, ENSG00000280003, ENSG00000280015, ENSG00000280022, ENSG00000280023, ENSG00000280032, ENSG00000280033, ENSG00000280034, ENSG00000280040, ENSG00000280042, ENSG00000280048, ENSG00000280050, ENSG00000280062, ENSG00000280077, ENSG00000280082, ENSG00000280097, ENSG00000280103, ENSG00000280104, ENSG00000280121, ENSG00000280122, ENSG00000280129,
ENSG00000280130, ENSG00000280132, ENSG00000280134, ENSG00000280139, ENSG00000280143, ENSG00000280148, ENSG00000280149, ENSG00000280152, ENSG00000280154, ENSG00000280156, ENSG00000280158, ENSG00000280161, ENSG00000280162, ENSG00000280163, ENSG00000280170, ENSG00000280178, ENSG00000280181, ENSG00000280186, ENSG00000280187, ENSG00000280188, ENSG00000280194, ENSG00000280211, ENSG00000280215, ENSG00000280229, ENSG00000280231,
ENSG00000280233, ENSG00000280240, ENSG00000280257, ENSG00000280262, ENSG00000280265, ENSG00000280276, ENSG00000280277, ENSG00000280281, ENSG00000280283, ENSG00000280285, ENSG00000280287, ENSG00000280299, ENSG00000280302, ENSG00000280303, ENSG00000280309, ENSG00000280310, ENSG00000280311, ENSG00000280325, ENSG00000280326, ENSG00000280329, ENSG00000280331, ENSG00000280333, ENSG00000280334, ENSG00000280351, ENSG00000280352,
ENSG00000280354, ENSG00000280359, ENSG00000280362, ENSG00000280363, ENSG00000280365, ENSG00000280367, ENSG00000280368, ENSG00000280376, ENSG00000280381, ENSG00000280389, ENSG00000280392, ENSG00000280397, ENSG00000280399, ENSG00000280400, ENSG00000280407, ENSG00000280412, ENSG00000280414, ENSG00000280416, ENSG00000280417, ENSG00000280423, ENSG00000280426, ENSG00000280429, ENSG00000280435, ENSG00000280440, ENSG00000280444,
ENSG00000280446, ENSG00000280450, ENSG00000280530, ENSG00000280571, ENSG00000280603, ENSG00000280607, ENSG00000280671, ENSG00000280675, ENSG00000280683, ENSG00000280717, ENSG00000280734, ENSG00000280744, ENSG00000280755, ENSG00000280828, ENSG00000280890, ENSG00000280893, ENSG00000280916, ENSG00000280958, ENSG00000280968, ENSG00000280987, ENSG00000281010, ENSG00000281039, ENSG00000281079, ENSG00000281162, ENSG00000281205,
ENSG00000281227, ENSG00000281273, ENSG00000281311, ENSG00000281348, ENSG00000281420, ENSG00000281501, ENSG00000281548, ENSG00000281584, ENSG00000281593, ENSG00000281635, ENSG00000281641, ENSG00000281657, ENSG00000281676, ENSG00000281760, ENSG00000281769, ENSG00000281808, ENSG00000281880, ENSG00000281881, ENSG00000281896, ENSG00000281937, ENSG00000281941, ENSG00000281969, ENSG00000282024, ENSG00000282097, ENSG00000282111

Factor: TP63 (tumor protein p63)
